Gene list: SP7 human tf ARCHS4 coexpression
Species: Homo sapiens
Database: Enrichr library ARCHS4 TFs Coexp
Set type: genes whose expression correlates most with the named gene across public RNA-seq samples
Resource: http://amp.pharm.mssm.edu/archs4

Genes (299):
AC000095.12, AC027612.4, AC130709.1, ACAT1, ACKR2, ACKR5, ACTG1P16, ACTL7B, ACTRT2, ADAMTS17, ADAP1, AL121578.7, AL590762.7, ANKRD30BP3, ANKRD34A, AP000350.6, APOOL, ATXN3, BNC1, BOLA2P3, BRDT, BTBD9, BTN3A2, C12orf56, C16orf96,
C1QTNF9B, C20orf141, C20orf173, C21orf140, C2CD3, C3orf22, CABP4, CACNA1A, CAPZA3, CBY2, CCDC117, CCDC122, CCDC185, CCDC188, CCDC196, CCDC63, CCDC9, CFAP144P1, CH507-42P11.2, CHEK2, CHST12, CIMAP1A, CLIP1, CNTNAP3B, CSPG4P13,
CT62, CTB-134H23.2, CYP11B1, DCST1, DHX9P1, DNAJB1P1, DNAJB8, DRICH1, DSPP, EBPL, ECEL1P2, EFCAB11, EIF3FP1, ELOA2, ENTHD1, ERC2, ERVV-1, EVX1, EVX2, FAM187B, FAM197Y8, FAM47C, FBXO39, FERRY3, FGF14,
FGF23, FOXN1, FSCN1P1, FUT1, GARIN1B, GARIN3, GARIN5B, GARIN6, GCM1, GNE, GOLGA6B, GOLGA6D, GOLGA6L10, GOLGA6L2, GOLGA6L3P, GOLGA6L7, GOLGA8K, GOSR1, GPHA2, GPR137C, GRAMD4P2, GRAMD4P3, GTF2IP12, GTF2IP20, H1-7,
H1-9P, HERC2P8, HLA-V, HMGA1P8, HNRNPABP1, HOMER2P2, HS3ST1, HS3ST3A1, IFT172, IGBP1P4, IL22RA2, IQCF4P, KAT7, KBTBD13, KCND1, KCNH4, KCNJ2, KCNJ3, KIN, KPNA5, KRT17P8, KRT8P13, KRT8P24, L2HGDH, LARP4P,
LEPROTL1, LGI4, LOXHD1, LPIN1, LRRC53, MARVELD2, MEIS2, METTL2A, MEX3B, MEX3D, MIPOL1, MLLT3, MMP21, MROH5, MROH7, MTCO1P1, MYCBPAP, NEK5, NFATC2IP, NFS1, NKX6-3, NLRP9P1, NPAP1P3, NPIPB4, NPM1P41,
OR2H1, OR7E101P, OVOL3, P2RX5-TAX1BP3, PAQR3, PAQR7, PCDH8, PCDHGA6, PCSK4, PCSK7, PDILT, PHACTR3, PHB1P18, PIGV, PIWIL1, PKD1L3, PLEKHA3, POM121L1P, POM121L7P, POM121L9P, PRAMEF14, PRKAB1, PRM3, PRR30, PUS10,
PXT1, RAB12, RAD21L1, RASEF, RGPD3, RIT1, RNASEH1P2, RND1, RNF151, RP11-100G15.12, RP11-1023L17.2, RP11-124L9.2, RP11-144O23.22, RP11-192M23.1, RP11-201O14.1, RP11-24M17.5, RP11-340I6.5, RP11-382A20.3, RP11-397J20.1, RP11-402G3.5, RP11-420L9.2, RP11-426L16.10, RP11-454P7.3, RP11-457D20.2, RP11-483E23.2,
RP11-526D8.7, RP11-546M4.1, RP11-566K19.5, RP11-613H2.1, RP11-667M19.9, RP11-673D15.8, RP11-697E2.6, RP11-707M1.1, RP11-807C20.2, RP11-823P9.3, RP11-848G14.5, RP11-894J14.5, RP11-91K8.4, RP11-958N24.2, RP11-974F13.5, RP13-228J13.8, RP13-254B10.1, RP3-477O4.5, RP5-1049N15.2, RP5-935K16.2, RPEL1, RWDD4P2, SENP7, SERTAD4BP, SH2D7,
SIK2, SLC28A2, SLC2A14, SLC35E3, SLFNL1, SMAD2, SMKR1, SNX31, SORCS3, SPACA4, SPACA6, SPANXN1, SPATA3, SPATA31A1, SPATA31A5, SPATA31A6, SPATA31F2P, SPATC1, SPEM1, SPEM2, SPMAP2L, SPPL2C, SPRY3, SSX2B, STK35,
STPG3, STRC, STYK1, TBATA, TBC1D28, TBC1D3P5, TBC1D8B, TEKT5, TEX11, TEX44, TIMM50, TINCR, TLL2, TMCO5B, TMEM145, TMEM191A, TMEM191C, TNP1, TNP2, TP53TG3, TP53TG3E, TP53TG3F, TPTE, TRIM17, TRIM22,
TRIML1, TSKS, TSPYL6, TSSK1B, TSSK2, TSSK6, TTC34, TTLL8, USP8, VDAC1P10, VDAC1P13, VN1R32P, XPO1, XPO6P1, ZBTB8A, ZDHHC19, ZNF157, ZNF215, ZNF302, ZNF513, ZNF667, ZNF890P, ZNF99, ZSWIM9
